# YAP1 (Yes1 associated transcriptional regulator)

Organism: Homo sapiens
Source: ChIP-Atlas target genes
Method: ChIP-seq peaks within 1 kb of the transcription start site, averaged over public experiments; at most 1,000 genes are listed

Genes ranked by mean peak score (1000):
AMOTL2, MYL12B, ITGB2, C18orf63, ARHGEF17, LATS2, CCN2, PTPN14, NEBL, FSCN1, SERTAD2, WTIP, LRP6, TEAD4, ATAD2, SH3BP4, TEAD1, ANKRD1, OSMR, WWC2, RRAS, MTRNR2L8, SKA2, PRR11, SLFN12,
BCL9L, KRT80, HDAC7, PKP4, EHBP1, MTRNR2L2, RBM17, TSPAN4, CTDSP2, PFKFB3, SEH1L, CRY1, SYDE1, VEPH1, S100A2, AJUBA, MXRA8, ZMYND11, AVPI1, SYDE2, MYL12A, RIOK3, POC1A, TRIP6, CELSR3,
TK1, EIF4A2, PKD1L2, ETS1, SRI, RAPGEF2, SSBP2, KCTD11, SYTL2, PRKCI, FKBP9, PHACTR4, RPL27, SBDS, FBXL18, GINS1, COTL1, PDCD1LG2, VGLL4, MGAT5B, CALD1, CDK19, RILPL1, COL12A1, AMD1,
CCDC12, TMEM200B, AXL, GLIPR1L1, DUSP6, COXFA4, MCC, GPR39, SLC39A1, DIS3L, LIMA1, TAX1BP3, EMC6, LY6K, FGF1, TNFRSF12A, TMEM265, ITGB1, ZBTB38, PLEKHG4, ZMYM4, MSLN, SLC12A4, SH3TC2, NOTCH2NLC,
EIF3F, SSR3, RCAN1, JPH2, MALSU1, KCNMA1, S100A16, MAP1B, DDX5, MRPS24, NEMF, UEVLD, LMO7, EIF5A2, CALM2, POGZ, EIF3M, DST, PPP5D1P, CPA4, CALM3, HRCT1, GFOD1, MYL6, KIF23,
RHBDF1, UBB, CLTC, ABL2, GFI1B, ZNF335, KMT5C, PICALM, VKORC1L1, LHX4, DHX30, P4HTM, TCF3, MSANTD3, PLEC, CCNG2, TGIF2, RPS26, SH2D5, DUSP3, TMEM9, BCAM, NKIRAS1, DMKN, COQ8B,
HDAC9, TMEM160, TSC1, ZNF169, NOTCH2NLB, NPTN, MME, DAGLB, PAFAH2, KDM5C, ERBB2, MAP3K7CL, NNMT, RBL1, ALG10, GRHL3, H4C8, H3C2, H2AC4, CLU, ZFHX3, NOTCH2NLA, CFAP54, TNRC18, PRKAG2,
MED20, BYSL, NR4A1, DSTYK, KRTAP4-9, PPP1R13L, POLR1G, H1-2, MICAL2, NOLC1, TBL1X, TBC1D22A, NINJ2, ZNF668, GABPB2, ZHX3, NBR1, KRT8, RAD18, KNTC1, NOTCH2, TRAF4, KRTAP2-3, LFNG, S100A12,
GSE1, CLCF1, MTF2, NIPAL3, TEX2, PRIM2, CCN1, HRH1, NCOA3, SYNC, YAP1, NXNL2, UNC13D, TJP2, EPHA2, SCNN1A, ZNF497, RAI14, CAST, CCNI, WDR74, IFRD1, LAMB2, MICA, TES,
RGPD1, GIPC1, BEST3, COL21A1, IL16, RGPD2, ALG10B, RASGRP3, DNAAF11, CD2BP2, CAPN2, CAVIN1, TIGD2, POLDIP3, YJU2B, SFTPD, AP2M1, AHNAK, TMOD3, CD59, DNAJB4, SCARB1, MARCHF4, RPS3A, SWAP70,
ZBTB45, BRWD1, DACT2, IGF2BP2, NUF2, TRAPPC3, SGMS2, SMAD7, LOC100996750, KRTAP4-7, APOL2, DPAGT1, SIX5, ZNF181, RARG, MSRB3, TGIF2-RAB5IF, RNF207, PDCD6IP, DAW1, LGALSL, KDM3A, PHACTR1, EXT1, PPP1R15A,
RTN4, ZCCHC4, PDZK1, KCTD9, CDCA2, UBXN4, CLTB, SLC1A5, LGALS8, ARHGEF10, SIRT4, RNF43, HES4, MCM7, RPL32, KDM5A, CCDC77, CCDC88A, EEF1A1, FAM186A, PYROXD2, L1CAM, AP4M1, CAP2, PPP4R3B,
TNFAIP1, IFT20, UBC, RPL6, CFAP20, ZWILCH, RPL4, PTPN11, DMPK, FZD7, WDPCP, MDH1, ZNF214, NLRP14, ASAP1, TEX12, TPD52L2, TCF4, SARS2, MRPS12, ROCK2, ERCC1, TUBB6, CYBRD1, TTLL12,
PAPLN, NUTM2E, C6orf132, JDP2, PTPN21, SMAD3, DYNLT4, BTBD19, TOB2, GTPBP4, OTUD1, DNAJB5, TAGLN, SYNJ2, AP1G1, PCDHA12, PTCHD4, DIAPH3, ADAMTS12, STAT3, RBMXL1, KYAT3, ZNF221, RCOR3, HEPACAM,
NBN, MAML1, DDAH1, CDKL3, TCTN3, RHOBTB2, C20orf141, ATF3, ZC3H6, TSFM, PRDM11, DYNC2I2, KISS1, STARD10, CSRNP1, ZNF106, IL7R, ZNF839, DLX4, HNRNPL, NCEH1, CBX5, SLC7A6, RAB30, NUP107,
GSDMC, DDAH2, NOCT, NLRP3, SLC66A3, THBS1, FBXO38, HIBCH, WIPI1, GREB1, CTH, CFAP298-TCP10L, CFAP298, ARNT, DHRS3, AFG3L2, MIEF2, KMT2D, UBE2B, MAP2K3, WHR1, DXO, CNN3, MAFF, BATF,
SPOP, FAM111A, IL4, PPFIBP2, RAP1A, SMC3, AP1M1, DAB2, CHCHD3, TMEM139, SYT8, RASSF7, LMNTD2, RBBP5, FZD1, HPD, PI3, GUCA2A, CTDSPL2, ADAR, CTNNAL1, TNNT2, RXRA, FSTL3, FLII,
HEXIM2, CDS1, MXRA7, NEDD4, GBA1, MCCC1, ITSN1, CRYZL1, PLS1, TRIM5, LMCD1, STAT1, CYP51A1, DEAF1, THAP1, RGS5, PTPRH, SERPINB8, AMMECR1L, TRAK1, MORF4L1, MRPL44, CREB3L2, ANXA3, F2RL1,
VCL, ABLIM1, CCDC59, NECTIN2, PARP2, ZNF408, ARHGAP1, NR4A3, WBP1L, PDCD6, ZC3H11A, LDB1, SLC12A5, PTX3, LSM14A, NPC1, PSAP, KAZALD1, KIFC3, AARSD1, RIN1, CTF1, HEXIM1, ERLN, PKM,
TSPAN31, CD55, SLC41A3, HNRNPD, KCNAB2, KIF20A, BRD8, ECH1, HGS, ARL16, RNF39, PEAK1, SLC36A4, THAP6, GPN3, FAM216A, CSPP1, STK40, SMNDC1, IST1, OGT, CALHM5, SNX24, C1orf198, SERPINB7,
TMEM40, YPEL3, TRUB1, MEF2C, CCDC102A, ARL14, TREX1, ARHGEF12, LYPLAL1, FUNDC2, ZSWIM4, CEP170B, DYRK1A, ASNSD1, ASDURF, TTC7A, YTHDC1, GAS2L1, CAV1, ZSCAN9, CAVIN3, RBPJ, NFKBID, SPRED1, NUDCD1,
HMG20A, STARD13, HSP90AB1, KMT2A, APEH, TMCO4, ABCB8, DOCK9, SEMA3C, CDK11A, MYPN, TRIB1, FER, CCNL1, TMIE, ALS2CL, LOX, PHLDA3, CTNNB1, IL31RA, ITPR1, GABPB1, ERCC3, LPP, AGAP3,
NFKB1, NT5DC3, ADAMTSL5, HSPB2, CRYAB, TMF1, ATG4C, CTNNA1, CSDE1, SEMA3B, SLC11A2, DOK7, MAN1C1, KRTAP3-1, TRNAU1AP, GPSM3, HCST, PTP4A1, CSF2RB, TMEM52B, LYST, LCN2, KHDRBS1, USP2, ALOXE3,
LEKR1, ARF4, PTPRF, PPIP5K2, GIN1, ADIPOR1, SLC45A4, PSORS1C1, PANX1, MEF2A, ICE1, PTPRK, CXXC1, SPECC1, PRKCSH, ODAD3, ECT2, MED25, ENDOV, IFRD2, ZKSCAN2, HTRA2, KPNA4, SLC25A23, MRPL45,
WBP11, C12orf60, ZNF550, RNF19A, NLRP1, PARVA, PNPLA6, BCAR3, WDR41, IRF2BPL, NPPB, MNT, ADGRG1, ACTR1B, ZNF609, BICD1, GLRX, FOXJ3, NFYC, RBM7, C11orf71, REV3L, CIB4, TBC1D9, RC3H2,
OTUB1, FLNC, SERTAD4, MOB3A, IZUMO4, STK11IP, MSL2, ZNF141, SLC50A1, SLC25A45, BLCAP, NCKAP5L, AMACR, RAB1A, MSANTD4, C4BPB, SLPI, MAD2L1BP, ATF4, TGIF1, GHR, SNRPC, LARP1, RCOR1, CDK11B,
CCDC107, SLC16A5, MATCAP2, CST6, BIN1, KCTD3, APOBEC3B, FLOT2, VTN, DDX17, CLDND1, C1QTNF6, ANKRD13C, NBEAL1, RASGRF1, YRDC, C1orf122, ITPR2, STX7, MICB, BFSP1, PRSS22, TACC2, SLC19A2, ANLN,
NAB2, TCF12, MTIF2, H4C3, TOMM40, PCNX4, ASPH, GTPBP2, PWWP2A, LYPD1, CAMSAP2, RNF187, SACK1A, BMS1, SPRED2, CHST14, PLEKHG2, PTPRM, CEP78, GABARAPL1, KIFBP, DNAAF8, APPBP2, ANKS3, KPNB1,
FNDC3B, IFTAP, BIRC2, RALGAPB, SYT16, HACD1, ASXL1, RAD23B, DUSP23, IL4I1, SOD2, TOMM20, NSUN6, ARL5B, HEATR1, N4BP2, SLX1B, SLX1A, LAMB3, BOLA2B, BOLA2, UBE2D3, TMCC1, FGD4, SYT12,
GPN1, CDK6, CCDC121, ATG5, DCP1A, PEPD, LSMEM1, CBX8, TCF19, CCHCR1, CASP4, IDUA, ZNF76, SVOPL, LOC112694756, USPL1, HMGB1, IFIT3, PTPN23, PLEKHG6, SENP8, MYO9A, WTAP, CEP135, TSTD2,
NCBP1, IFITM2, RNASE7, RASAL2, STX4, SORL1, NPIPB13, C1orf159, TYSND1, SMIM3, RFFL, CNTRL, MEF2D, S100A4, UXS1, SKI, C5orf46, NME1-NME2, NME1, KAZN, EIF2AK4, FMN1, EID2, SUN1, MYL9,
ITPK1, HNRNPA1, LCA5, TRIP12, FBXO36, DTD2, VARS2, AGTRAP, SEC16A, C9orf163, ITGB8, WDR11, SOWAHC, SEPTIN10, STAT2, PAMR1, CHST15, EIF1AD, BANF1, ANKRD28, MT2A, FREM2, ZBED2, TMEM205, CCDC159,
C1S, AGXT2, FUS, LTBP1, TMEM184A, RBFOX2, CASP7, RALBP1, MBLAC1, TTC39C, ZNF571, ZNF540, PIP4K2B, TRIM6-TRIM34, TRIM6, GNAI1, NATD1, TBCE, SRSF7, NAPG, MFSD6, TCEANC, ACOT7, RPL22, PALS1,
CFB, ATXN2L, VSIR, ERCC6L2, ELOVL3, WWTR1, CFLAR, LIFR, CHD7, L3HYPDH, AP3S2, CCDC198, SNRPE, SEC62, FGD3, SPATA24, SHBG, KRTAP27-1, DNAJB12, TLN2, FUNDC1, IFITM3, ADAP1, TIAM1, TEF,
ZNF165, ST3GAL4, UNK, FZD2, RPL37, GABARAP, GPRC5A, ARL8B, OARD1, IFI16, OR2F2, PLD1, EFR3A, ANXA6, PTGR2, CAVIN2, ACOT9, TRIM16L, CARS2, NR1D2, AIG1, MRPS14, GNB2, MRPL48, PCNP,
GRN, ADGRF3, KPTN, KLRD1, ACYP2, PARG, RBM22, TSSC4, CREB5, CCND3, ZNF611, RPSA2, ALS2, ARMCX5-GPRASP2, ARMCX5, PGAP2, HMOX2, UTP3, BTBD10, CD82, CDK5RAP2, EHF, ZNF234, NINJ1, YARS2,
FABP6, RAB34, ZNF474, RPS7, MGAT4A, SH3D19, LINC01638, CDK4, SLC16A6, ARSG, TINAGL1, SPIDR, CYP4F11, ZNF384, IQSEC1, NTF4, POLE3, C9orf43, SAT2, MINDY4, STX3, GSN, STX18, PHLPP1, CTIF,
XPC, LSM3, XIRP1, PPP1CC, BOLA2-SMG1P6, MRPL16, ITGB3BP, EFCAB7, COX16, PDE4DIP, TRAM1, KCNE1, NFE2L2, MYLK3, OLFML3, SLC25A24, ROBO4, PSMC5, FTSJ3, TMEM259, PLEKHF2, SLMAP, ANXA8, POLG, SERPINI1,
PDCD10, FAM13B, ERLIN2, OPTN, CCDC3, ARRB2, SCOC, DSTN, GRAMD1B, PPP6R3, AGAP11, COQ5, MTMR2, PRDM10, PDSS2, SF3A3, ZBED11, ST20-MTHFS, MAP3K13, KMT5B, HNRNPH1, CUTA, APRT, INTS12, GSTCD,
VOPP1, GTF2H2C_2, ZNF83, PPM1K, LMNA, EMP1, E2F6, ECHDC1, SLC7A11, PAM, PHIP, CSTA, SF3B6, FAM228B, PTCH1, GATA3, HARBI1, ATG13, PCYT1A, PNO1, COBLL1, PIWIL2, ZNF69, GTF2H2C, CALM1
